whole body (part 4 of 4)
Homo sapiens, TISSUES (Jensen lab), knowledge channel; confidence from 1 to 5

The main part of an animal body especially as distinguished from limbs and head.

Identifier: BTO:0001489
Parent terms: is a animal
Child terms with annotated genes: cardiovascular system (901); embryonic structure (3928); sense organ (1685); respiratory system (2718); head (9328); connective tissue (853); gland (9946); hematopoietic system (3463); integument (2664); nervous system (8559); muscular system (1422); skeletal system (1530); viscus (7731); limb (1); trunk (990); urogenital system (9100); immune system (1743); pluripotent stem cell (60)
Aspect: BrendaTissueOBO

Genes annotated directly: confidence 4, UniProtKB-RC, continued:
SH3TC2, SH3YL1, SHANK1, SHANK2, SHANK3, SHARPIN, SHB, SHBG, SHC1, SHC2, SHC3, SHC4, SHCBP1, SHH, SHISA2, SHISA3, SHISA4, SHISA5, SHISA6, SHISA9, SHISAL1, SHISAL2A, SHKBP1, SHMT1, SHMT2,
SHOC2, SHOX, SHOX2, SHPK, SHPRH, SHQ1, SHROOM1, SHROOM2, SHROOM3, SHROOM4, SHTN1, SI, SIAE, SIAH1, SIAH2, SIAH3, SIDT1, SIDT2, SIGIRR, SIGLEC1, SIGLEC10, SIGLEC12, SIGLEC15, SIGLEC5, SIGLEC6,
SIGLEC7, SIGLEC8, SIGLEC9, SIGLECL1, SIGMAR1, SIK1, SIK2, SIK3, SIKE1, SIL1, SIM2, SIMC1, SIN3A, SIN3B, SINHCAF, SIPA1, SIPA1L1, SIPA1L2, SIPA1L3, SIRAL1, SIRAL2, SIRPA, SIRPB1, SIRPB2, SIRPD,
SIRPG, SIRT1, SIRT2, SIRT3, SIRT4, SIRT5, SIRT6, SIRT7, SIT1, SIVA1, SIX1, SIX2, SIX3, SIX4, SIX5, SIX6, SKA1, SKA2, SKA3, SKAP1, SKAP2, SKIC3, SKIC8, SKIL, SKP1,
SKP2, SLA, SLA2, SLAIN2, SLAMF1, SLAMF6, SLAMF7, SLAMF8, SLBP, SLC10A1, SLC10A2, SLC10A3, SLC10A4, SLC10A5, SLC10A6, SLC10A7, SLC11A1, SLC11A2, SLC12A1, SLC12A2, SLC12A3, SLC12A4, SLC12A5, SLC12A6, SLC12A7,
SLC12A8, SLC12A9, SLC13A1, SLC13A2, SLC13A3, SLC13A4, SLC13A5, SLC14A1, SLC14A2, SLC15A1, SLC15A2, SLC15A3, SLC15A4, SLC16A1, SLC16A10, SLC16A11, SLC16A12, SLC16A14, SLC16A3, SLC16A4, SLC16A5, SLC16A6, SLC16A7, SLC16A9, SLC17A1,
SLC17A2, SLC17A3, SLC17A4, SLC17A5, SLC17A6, SLC17A7, SLC17A8, SLC17A9, SLC18A1, SLC18A2, SLC18A3, SLC18B1, SLC19A1, SLC19A2, SLC19A3, SLC19A4P, SLC1A1, SLC1A2, SLC1A3, SLC1A4, SLC1A5, SLC1A6, SLC1A7, SLC20A1, SLC20A2,
SLC22A1, SLC22A11, SLC22A12, SLC22A13, SLC22A14, SLC22A15, SLC22A16, SLC22A17, SLC22A2, SLC22A23, SLC22A3, SLC22A4, SLC22A5, SLC22A6, SLC22A7, SLC22A8, SLC22A9, SLC23A1, SLC23A2, SLC23A3, SLC24A1, SLC24A2, SLC24A3, SLC24A4, SLC24A5,
SLC25A1, SLC25A10, SLC25A11, SLC25A12, SLC25A13, SLC25A15, SLC25A16, SLC25A17, SLC25A18, SLC25A19, SLC25A2, SLC25A20, SLC25A21, SLC25A22, SLC25A23, SLC25A24, SLC25A25, SLC25A26, SLC25A27, SLC25A28, SLC25A29, SLC25A3, SLC25A30, SLC25A31, SLC25A32,
SLC25A33, SLC25A34, SLC25A35, SLC25A36, SLC25A37, SLC25A38, SLC25A39, SLC25A4, SLC25A40, SLC25A42, SLC25A43, SLC25A44, SLC25A45, SLC25A46, SLC25A47, SLC25A48, SLC25A5, SLC25A51, SLC25A53, SLC25A6, SLC26A1, SLC26A10P, SLC26A11, SLC26A2, SLC26A3,
SLC26A4, SLC26A5, SLC26A6, SLC26A9, SLC27A1, SLC27A2, SLC27A3, SLC27A4, SLC27A5, SLC27A6, SLC28A1, SLC28A2, SLC28A3, SLC29A1, SLC29A2, SLC29A3, SLC29A4, SLC2A1, SLC2A10, SLC2A11, SLC2A12, SLC2A13, SLC2A14, SLC2A2, SLC2A3,
SLC2A4, SLC2A4RG, SLC2A5, SLC2A6, SLC2A8, SLC2A9, SLC30A10, SLC30A2, SLC30A3, SLC30A4, SLC30A5, SLC30A6, SLC30A7, SLC30A8, SLC30A9, SLC31A1, SLC31A2, SLC32A1, SLC33A1, SLC33A2, SLC34A1, SLC34A2, SLC34A3, SLC35A1, SLC35A2,
SLC35A3, SLC35A4, SLC35A5, SLC35B1, SLC35B2, SLC35B3, SLC35B4, SLC35C1, SLC35D1, SLC35D2, SLC35D3, SLC35D4, SLC35E1, SLC35E2A, SLC35E2B, SLC35E3, SLC35E4, SLC35F1, SLC35F2, SLC35F3, SLC35F5, SLC35F6, SLC35G1, SLC35G2, SLC35G3,
SLC35H1, SLC36A1, SLC36A2, SLC36A3, SLC36A4, SLC37A2, SLC37A3, SLC38A1, SLC38A10, SLC38A11, SLC38A12, SLC38A2, SLC38A4, SLC38A5, SLC38A6, SLC38A7, SLC38A9, SLC39A1, SLC39A10, SLC39A11, SLC39A12, SLC39A13, SLC39A14, SLC39A2, SLC39A3,
SLC39A4, SLC39A5, SLC39A6, SLC39A8, SLC39A9, SLC3A1, SLC3A2, SLC40A1, SLC41A1, SLC41A2, SLC41A3, SLC43A1, SLC43A2, SLC43A3, SLC44A1, SLC44A2, SLC44A3, SLC44A5, SLC45A2, SLC45A3, SLC45A4, SLC46A1, SLC46A2, SLC46A3, SLC47A1,
SLC47A2, SLC48A1, SLC49A3, SLC49A4, SLC4A1, SLC4A10, SLC4A11, SLC4A1AP, SLC4A2, SLC4A3, SLC4A4, SLC4A7, SLC4A8, SLC4A9, SLC50A1, SLC51A, SLC51B, SLC52A1, SLC52A2, SLC52A3, SLC5A1, SLC5A10, SLC5A11, SLC5A12, SLC5A2,
SLC5A3, SLC5A4, SLC5A5, SLC5A6, SLC5A7, SLC5A9, SLC60A1, SLC60A2, SLC61A1, SLC66A1, SLC66A2, SLC66A3, SLC67A1, SLC67A2, SLC68A1, SLC6A1, SLC6A11, SLC6A12, SLC6A13, SLC6A14, SLC6A15, SLC6A16, SLC6A17, SLC6A18, SLC6A19,
SLC6A2, SLC6A3, SLC6A4, SLC6A5, SLC6A6, SLC6A7, SLC6A8, SLC6A9, SLC71A1, SLC71A2, SLC71A3P, SLC7A1, SLC7A10, SLC7A11, SLC7A13, SLC7A14, SLC7A2, SLC7A3, SLC7A4, SLC7A5, SLC7A6, SLC7A6OS, SLC7A7, SLC7A8, SLC7A9,
SLC8A1, SLC8A2, SLC8A3, SLC9A1, SLC9A2, SLC9A3, SLC9A4, SLC9A5, SLC9A6, SLC9A8, SLC9A9, SLC9B1, SLC9B2, SLC9C1, SLC9C2, SLC9D1, SLCO1A2, SLCO1B1, SLCO1B3, SLCO1C1, SLCO2A1, SLCO2B1, SLCO3A1, SLCO4A1, SLCO6A1,
SLF1, SLF2, SLFN11, SLFN12, SLFN13, SLFN5, SLFNL1, SLIRP, SLIT1, SLIT2, SLIT3, SLITRK1, SLITRK2, SLITRK3, SLITRK4, SLITRK5, SLITRK6, SLK, SLMAP, SLN, SLPI, SLTM, SLU7, SLURP1, SLX1A,
SLX1B, SLX4, SMAD1, SMAD2, SMAD3, SMAD4, SMAD5, SMAD6, SMAD7, SMAD9, SMAGP, SMAP1, SMAP2, SMARCA1, SMARCA2, SMARCA4, SMARCA5, SMARCAD1, SMARCAL1, SMARCB1, SMARCC1, SMARCC2, SMARCD1, SMARCD2, SMARCD3,
SMARCE1, SMC1A, SMC1B, SMC2, SMC3, SMC4, SMC5, SMC6, SMCHD1, SMCO1, SMCO3, SMCO4, SMCP, SMCR8, SMDT1, SMG1, SMG5, SMG6, SMG7, SMG8, SMG9, SMIM1, SMIM10, SMIM11, SMIM12,
SMIM13, SMIM14, SMIM15, SMIM18, SMIM19, SMIM2, SMIM20, SMIM24, SMIM29, SMIM3, SMIM43, SMIM7, SMIM8, SMN1, SMN2, SMNDC1, SMO, SMOC1, SMOC2, SMOX, SMPD1, SMPD2, SMPD3, SMPD4, SMPDL3A,
SMPDL3B, SMPX, SMR3B, SMS, SMTN, SMU1, SMUG1, SMURF1, SMYD1, SMYD2, SMYD3, SMYD4, SMYD5, SNAI1, SNAI2, SNAI3, SNAP23, SNAP25, SNAP29, SNAP47, SNAP91, SNAPC1, SNAPC2, SNAPC3, SNAPC5,
SNAPIN, SNCA, SNCAIP, SNCB, SNCG, SND1, SNED1, SNF8, SNHG28, SNIP1, SNN, SNPH, SNRK, SNRNP200, SNRNP25, SNRNP27, SNRNP35, SNRNP40, SNRNP48, SNRNP70, SNRPA, SNRPA1, SNRPB, SNRPB2, SNRPC,
SNRPD1, SNRPD2, SNRPD3, SNRPE, SNRPF, SNRPG, SNRPN, SNTA1, SNTB1, SNTB2, SNTG1, SNTG2, SNTN, SNU13, SNUPN, SNW1, SNX1, SNX10, SNX11, SNX12, SNX13, SNX14, SNX15, SNX16, SNX17,
SNX18, SNX19, SNX2, SNX20, SNX21, SNX22, SNX24, SNX25, SNX27, SNX29, SNX3, SNX30, SNX31, SNX32, SNX33, SNX4, SNX5, SNX6, SNX7, SNX8, SNX9, SOAT1, SOAT2, SOCS2, SOCS3,
SOCS4, SOCS5, SOCS6, SOCS7, SOD1, SOD2, SOD3, SOFU1, SOHLH1, SOHLH2, SON, SORBS1, SORBS2, SORBS3, SORCS1, SORCS2, SORCS3, SORD, SORL1, SORT1, SOS1, SOS2, SOSTDC1, SOX10, SOX11,
SOX12, SOX13, SOX14, SOX15, SOX18, SOX2, SOX21, SOX3, SOX30, SOX4, SOX5, SOX6, SOX7, SOX8, SOX9, SP1, SP100, SP110, SP140, SP140L, SP2, SP3, SP4, SP6, SP7,
SP8, SPA17, SPACA1, SPACA3, SPACA4, SPACA5B, SPACA7, SPACA9, SPACDR, SPAG1, SPAG11A, SPAG11B, SPAG16, SPAG17, SPAG5, SPAG6, SPAG7, SPAG8, SPAG9, SPAM1, SPANXA2, SPANXB1, SPANXC, SPANXD, SPARC,
SPARCL1, SPART, SPAST, SPATA13, SPATA16, SPATA17, SPATA18, SPATA19, SPATA2, SPATA20, SPATA21, SPATA22, SPATA24, SPATA25, SPATA31A3, SPATA31A7, SPATA31B1P, SPATA31D1, SPATA31E1, SPATA31F1, SPATA31H1, SPATA32, SPATA33, SPATA4, SPATA6,
SPATA7, SPATA9, SPATC1, SPATS2, SPATS2L, SPC24, SPC25, SPCS1, SPCS2, SPCS3, SPDEF, SPDL1, SPDYE1, SPDYE2, SPDYE3, SPECC1, SPECC1L, SPEF1, SPEF2, SPEG, SPEM1, SPEM2, SPEN, SPESP1, SPG11,
SPG21, SPG7, SPHAR, SPHK1, SPHK2, SPHKAP, SPI1, SPIB, SPIC, SPICE1, SPIDR, SPIN1, SPIN2A, SPIN2B, SPIN3, SPIN4, SPINK1, SPINK2, SPINK5, SPINK6, SPINK7, SPINK8, SPINK9, SPINT1, SPINT2,
SPINT3, SPINT4, SPIRE1, SPIRE2, SPMAP2, SPMIP4, SPMIP6, SPMIP8, SPMIP9, SPN, SPNS1, SPNS2, SPNS3, SPO11, SPOCD1, SPOCK1, SPOCK2, SPOCK3, SPON2, SPOP, SPOPL, SPOUT1, SPP1, SPP2, SPPL2A,
SPPL2C, SPPL3, SPR, SPRED1, SPRED2, SPRED3, SPRING1, SPRN, SPRR1A, SPRR1B, SPRR2A, SPRR2B, SPRR2D, SPRR2E, SPRR2G, SPRR3, SPRTN, SPRY1, SPRY2, SPRY3, SPRY4, SPRYD4, SPSB1, SPSB2, SPSB3,
SPSB4, SPTA1, SPTAN1, SPTB, SPTBN1, SPTBN2, SPTBN4, SPTBN5, SPTLC1, SPTLC2, SPTLC3, SPTSSA, SPTSSB, SPX, SPZ1, SQLE, SQOR, SQSTM1, SRA1, SRBD1, SRC, SRCAP, SRD5A1, SRD5A3, SREBF1,
SREBF2, SREK1, SREK1IP1, SRF, SRFBP1, SRGAP1, SRGAP2, SRGAP3, SRGN, SRI, SRL, SRM, SRP14, SRP19, SRP54, SRP68, SRP72, SRP9, SRPK1, SRPK2, SRPK3, SRPRA, SRPRB, SRPX, SRPX2,
SRR, SRRD, SRRM1, SRRM2, SRRM4, SRRT, SRSF1, SRSF10, SRSF11, SRSF12, SRSF2, SRSF3, SRSF4, SRSF5, SRSF6, SRSF7, SRSF9, SRXN1, SS18L1, SSB, SSBP1, SSBP2, SSBP3, SSBP3-AS1, SSBP4,
SSC5D, SSH1, SSH2, SSH3, SSMEM1, SSNA1, SSPN, SSR1, SSR2, SSR3, SSR4, SSRP1, SST, SSTR1, SSTR2, SSU72, SSUH2, SSX1, SSX2B, SSX2IP, SSX3, SSX4, SSX4B, SSX5, ST13,
ST14, ST18, ST3GAL1, ST3GAL2, ST3GAL3, ST3GAL4, ST3GAL5, ST3GAL6, ST6GAL1, ST6GAL2, ST6GALNAC2, ST6GALNAC3, ST6GALNAC4, ST6GALNAC5, ST6GALNAC6, ST7, ST7L, ST8SIA1, ST8SIA2, ST8SIA3, ST8SIA4, ST8SIA5, ST8SIA6, STAB1, STAB2,
STAC, STAC2, STAC3, STAG1, STAG2, STAG3, STAM, STAM2, STAMBP, STAMBPL1, STAP1, STAP2, STAR, STARD10, STARD13, STARD3, STARD3NL, STARD4, STARD5, STARD7, STARD8, STARD9, STAT1, STAT2, STAT3,
STAT4, STAT5A, STAT5B, STAT6, STATH, STAU1, STAU2, STBD1, STC1, STC2, STEAP1, STEAP1B, STEAP2, STEAP3, STEAP4, STIL, STIM1, STIM2, STIMATE, STIMATE-MUSTN1, STING1, STIP1, STK10, STK11, STK11IP,
STK16, STK17A, STK17B, STK24, STK25, STK3, STK31, STK32A, STK33, STK35, STK36, STK38, STK38L, STK39, STK4, STK40, STKLD1, STMN1, STMN2, STMN3, STMN4, STN1, STOM, STOML1, STOML2,
STOML3, STON1, STON2, STOX1, STOX2, STPG1, STRA13, STRA6, STRADA, STRADB, STRAP, STRBP, STRIP1, STRIP2, STRN, STRN3, STRN4, STS, STT3A, STT3B, STUB1, STUM, STX10, STX11, STX12,
STX16, STX17, STX18, STX19, STX1B, STX2, STX3, STX4, STX5, STX6, STX7, STX8, STXBP1, STXBP2, STXBP3, STXBP4, STXBP5, STXBP5L, STXBP6, STYK1, STYX, SUB1, SUCLA2, SUCLG1, SUCLG2,
SUCNR1, SUCO, SUDS3, SUFU, SUGCT, SUGP1, SUGP2, SUGT1, SULF1, SULF2, SULT1A1, SULT1A2, SULT1A3, SULT1A4, SULT1B1, SULT1C2, SULT1C4, SULT1E1, SULT2A1, SULT2B1, SULT4A1, SUMF1, SUMF2, SUMO1, SUMO2,
SUMO3, SUN1, SUN2, SUN3, SUN5, SUOX, SUPT16H, SUPT20H, SUPT3H, SUPT4H1, SUPT5H, SUPT6H, SUPT7L, SUPV3L1, SURF1, SURF2, SURF4, SURF6, SUSD1, SUSD2, SUSD3, SUSD4, SUSD5, SUSD6, SUV39H1,
SUV39H2, SUZ12, SV2B, SV2C, SVBP, SVEP1, SVIL, SVIP, SVOP, SVOPL, SWAP70, SWI5, SWSAP1, SYAP1, SYBU, SYCE1, SYCE2, SYCE3, SYCP1, SYCP2, SYCP2L, SYCP3, SYDE1, SYDE2, SYF2,
SYK, SYMPK, SYN1, SYN3, SYNCRIP, SYNDIG1, SYNE1, SYNE2, SYNE3, SYNE4, SYNGR1, SYNGR2, SYNGR3, SYNJ1, SYNJ2, SYNJ2BP, SYNM, SYNPO, SYNPO2, SYNPO2L, SYNPR, SYNRG, SYP, SYPL1, SYPL2,
SYS1, SYT1, SYT10, SYT11, SYT12, SYT13, SYT14, SYT15, SYT16, SYT17, SYT2, SYT3, SYT4, SYT5, SYT8, SYT9, SYTL1, SYTL2, SYTL4, SYTL5, SYVN1, SZT2, TAAR1, TAB1, TAB2,
TAB3, TAC1, TAC3, TACC1, TACC2, TACC3, TACO1, TACR1, TACR2, TACR3, TACSTD2, TADA1, TADA2A, TADA2B, TADA3, TAF1, TAF10, TAF11, TAF12, TAF13, TAF15, TAF1A, TAF1B, TAF1C, TAF1D,
TAF1L, TAF2, TAF3, TAF5, TAF5L, TAF6, TAF6L, TAF7, TAF7L, TAF8, TAF9, TAFA1, TAFA2, TAFA3, TAFA4, TAFA5, TAFAZZIN, TAGAP, TAGLN, TAGLN2, TAGLN3, TAL1, TALDO1, TAMALIN, TAMM41,
TANC1, TANC2, TANGO2, TANGO6, TANK, TAOK1, TAOK2, TAOK3, TAPBPL, TAPT1, TARBP2, TARDBP, TARM1, TARS1, TARS2, TARS3, TAS2R1, TAS2R10, TAS2R14, TAS2R19, TAS2R31, TAS2R43, TAS2R5, TAS2R50, TASOR,
TASOR2, TASP1, TAT, TATDN1, TATDN2, TATDN3, TAX1BP1, TAX1BP3, TBATA, TBC1D1, TBC1D10A, TBC1D10B, TBC1D10C, TBC1D12, TBC1D13, TBC1D14, TBC1D15, TBC1D16, TBC1D17, TBC1D19, TBC1D2, TBC1D20, TBC1D21, TBC1D22A, TBC1D22B,
TBC1D23, TBC1D24, TBC1D25, TBC1D26, TBC1D2B, TBC1D3, TBC1D30, TBC1D31, TBC1D32, TBC1D3B, TBC1D3C, TBC1D3F, TBC1D3G, TBC1D4, TBC1D5, TBC1D7, TBC1D8, TBC1D8B, TBC1D9, TBC1D9B, TBCA, TBCB, TBCC, TBCCD1, TBCD,
TBCE, TBCEL, TBCK, TBK1, TBKBP1, TBL1X, TBL1XR1, TBL3, TBP, TBPL1, TBR1, TBX1, TBX10, TBX2, TBX20, TBX21, TBX22, TBX3, TBX5, TBX6, TBXA2R, TBXAS1, TBXT, TC2N, TCAF1,
TCAF2, TCAIM, TCAP, TCEA1, TCEA2, TCEA3, TCEAL1, TCEAL2, TCEAL3, TCEAL4, TCEAL5, TCEAL6, TCEAL7, TCEAL8, TCEANC, TCEANC2, TCERG1, TCF12, TCF15, TCF19, TCF20, TCF21, TCF25, TCF4, TCF7,
TCF7L1, TCF7L2, TCFL5, TCIM, TCIRG1, TCL1A, TCN1, TCN2, TCOF1, TCP1, TCP10L, TCP10L2, TCP10L3, TCP11, TCP11L1, TCTA, TCTN1, TCTN2, TCTN3, TDG, TDO2, TDP1, TDP2, TDRD1, TDRD10,
TDRD12, TDRD3, TDRD5, TDRD6, TDRD7, TDRD9, TDRKH, TDRP, TEAD2, TEAD3, TEAD4, TEC, TECPR1, TECPR2, TECR, TECRL, TECTB, TEDDM1, TEF, TEFM, TEK, TEKT1, TEKT2, TEKT3, TEKT4,
TEKT5, TEKTL1, TELO2, TEN1, TENM1, TENM2, TENM3, TENM4, TENT2, TENT4A, TENT4B, TENT5A, TEP1, TEPSIN, TERB1, TERF1, TERF2, TERF2IP, TERT, TES, TESK1, TESK2, TESMIN, TESPA1, TET1,
TET2, TET3, TEX10, TEX101, TEX11, TEX12, TEX13A, TEX14, TEX15, TEX19, TEX22, TEX261, TEX264, TEX28, TEX28P1, TEX28P2, TEX29, TEX35, TEX38, TF, TFAM, TFAP2A, TFAP2B, TFAP2C, TFAP4,
TFB1M, TFB2M, TFCP2, TFCP2L1, TFDP1, TFDP2, TFE3, TFEB, TFEC, TFF1, TFF2, TFF3, TFG, TFIP11, TFPI, TFPI2, TFR2, TFRC, TG, TGDS, TGFA, TGFB1, TGFB1I1, TGFB2, TGFB3,
TGFBI, TGFBR1, TGFBR2, TGFBR3, TGFBR3L, TGFBRAP1, TGIF1, TGIF2, TGIF2LX, TGIF2LY, TGM1, TGM2, TGM3, TGM4, TGM5, TGM6, TGOLN2, TGS1, THAP1, THAP10, THAP11, THAP12, THAP2, THAP3, THAP4,
THAP5, THAP6, THAP7, THAP8, THAP9, THBD, THBS1, THBS2, THBS3, THBS4, THEM5, THEM6, THEMIS, THEMIS2, THG1L, THNSL1, THNSL2, THOC1, THOC2, THOC3, THOC5, THOC6, THOC7, THOP1, THPO,
THRA, THRAP3, THRB, THRSP, THSD1, THSD4, THSD7A, THSD7B, THTPA, THUMPD1, THUMPD2, THUMPD3, THY1, THYN1, TIA1, TIAL1, TIAM1, TIAM2, TICAM1, TICAM2, TICRR, TIE1, TIGAR, TIGD1, TIGD3,
TIGD4, TIGD5, TIGD6, TIGD7, TIGIT, TIMCC, TIMD4, TIMM10, TIMM10B, TIMM13, TIMM17A, TIMM17B, TIMM21, TIMM22, TIMM23, TIMM44, TIMM50, TIMM8A, TIMM8B, TIMM9, TIMMDC1, TIMP1, TIMP2, TIMP3, TIMP4,
TINAG, TINAGL1, TINF2, TIPARP, TIPE1, TIPE2, TIPE3, TIPIN, TIPRL, TIRAP, TJAP1, TJP1, TJP2, TJP3, TK1, TK2, TKFC, TKT, TKTL1, TKTL2, TLCD1, TLCD3A, TLCD3B, TLCD4, TLCD5,
TLE1, TLE2, TLE3, TLE4, TLE5, TLE6, TLK1, TLK2, TLL1, TLL2, TLN1, TLN2, TLR1, TLR10, TLR2, TLR3, TLR4, TLR5, TLR6, TLR7, TLR8, TLR9, TLX1, TLX2, TLX3,
TM2D1, TM2D2, TM2D3, TM4SF1, TM4SF18, TM4SF19, TM4SF20, TM4SF4, TM4SF5, TM6SF1, TM7SF2, TM7SF3, TM9SF1, TM9SF2, TM9SF3, TM9SF4, TMA16, TMBIM1, TMBIM4, TMBIM6, TMC1, TMC2, TMC3, TMC5, TMC6,
TMC7, TMC8, TMCC1, TMCC2, TMCC3, TMCO1, TMCO2, TMCO4, TMCO5A, TMCO6, TMED1, TMED10, TMED2, TMED3, TMED4, TMED5, TMED6, TMED7, TMED7-TICAM2, TMED8, TMED9, TMEFF1, TMEFF2, TMEM100, TMEM101,
TMEM102, TMEM105, TMEM106A, TMEM106B, TMEM106C, TMEM107, TMEM108, TMEM109, TMEM11, TMEM114, TMEM115, TMEM116, TMEM117, TMEM119, TMEM120B, TMEM121, TMEM123, TMEM125, TMEM126A, TMEM126B, TMEM127, TMEM128, TMEM130, TMEM131, TMEM131L,
TMEM132A, TMEM132B, TMEM132C, TMEM132D, TMEM132E, TMEM134, TMEM135, TMEM138, TMEM139, TMEM140, TMEM141, TMEM143, TMEM144, TMEM147, TMEM14A, TMEM14B, TMEM14C, TMEM150A, TMEM150B, TMEM150C, TMEM151A, TMEM151B, TMEM154, TMEM156, TMEM158,
TMEM160, TMEM161A, TMEM161B, TMEM163, TMEM164, TMEM165, TMEM167A, TMEM167B, TMEM168, TMEM169, TMEM17, TMEM170A, TMEM171, TMEM174, TMEM175, TMEM176A, TMEM176B, TMEM177, TMEM178A, TMEM178B, TMEM179, TMEM179B, TMEM18, TMEM181, TMEM182,
TMEM183A, TMEM184A, TMEM184B, TMEM184C, TMEM185A, TMEM185B, TMEM186, TMEM187, TMEM192, TMEM196, TMEM198, TMEM200A, TMEM200B, TMEM201, TMEM203, TMEM204, TMEM205, TMEM207, TMEM208, TMEM209, TMEM212, TMEM214, TMEM215, TMEM216, TMEM217,
TMEM219, TMEM220, TMEM222, TMEM223, TMEM229B, TMEM230, TMEM231, TMEM232, TMEM233, TMEM234, TMEM237, TMEM239, TMEM242, TMEM243, TMEM245, TMEM248, TMEM25, TMEM250, TMEM252, TMEM254, TMEM255A, TMEM255B, TMEM256, TMEM258, TMEM259,
TMEM26, TMEM260, TMEM263, TMEM266, TMEM267, TMEM268, TMEM273, TMEM31, TMEM33, TMEM35A, TMEM35B, TMEM38A, TMEM38B, TMEM39A, TMEM39B, TMEM40, TMEM41A, TMEM41B, TMEM42, TMEM43, TMEM44, TMEM45A, TMEM45B, TMEM47, TMEM50A,
TMEM50B, TMEM51, TMEM52, TMEM52B, TMEM53, TMEM54, TMEM59, TMEM59L, TMEM60, TMEM61, TMEM62, TMEM63A, TMEM63B, TMEM63C, TMEM64, TMEM65, TMEM67, TMEM68, TMEM69, TMEM70, TMEM71, TMEM74, TMEM74B, TMEM78, TMEM79,
TMEM80, TMEM81, TMEM86A, TMEM86B, TMEM87A, TMEM87B, TMEM88, TMEM8B, TMEM9, TMEM91, TMEM92, TMEM94, TMEM95, TMEM97, TMEM98, TMEM9B, TMF1, TMIE, TMIGD1, TMIGD2, TMLHE, TMOD1, TMOD2, TMOD3, TMOD4,
TMPO, TMPPE, TMPRSS11A, TMPRSS11B, TMPRSS11E, TMPRSS11F, TMPRSS12, TMPRSS13, TMPRSS15, TMPRSS2, TMPRSS3, TMPRSS4, TMPRSS5, TMPRSS6, TMPRSS9, TMSB10, TMSB15A, TMSB15B, TMSB4X, TMSB4Y, TMT1A, TMT1B, TMTC1, TMTC2, TMTC3,
TMTC4, TMUB1, TMUB2, TMX1, TMX2, TMX3, TMX4, TNC, TNFAIP1, TNFAIP2, TNFAIP3, TNFAIP6, TNFAIP8, TNFRSF10A, TNFRSF10B, TNFRSF10C, TNFRSF10D, TNFRSF11A, TNFRSF11B, TNFRSF12A, TNFRSF13B, TNFRSF14, TNFRSF17, TNFRSF18, TNFRSF19,
TNFRSF1A, TNFRSF1B, TNFRSF21, TNFRSF25, TNFRSF4, TNFRSF6B, TNFRSF8, TNFRSF9, TNFSF10, TNFSF11, TNFSF12, TNFSF13, TNFSF13B, TNFSF14, TNFSF15, TNFSF18, TNFSF4, TNFSF9, TNIK, TNIP1, TNIP2, TNIP3, TNK1, TNK2, TNKS,
TNKS2, TNMD, TNN, TNNC1, TNNC2, TNNI1, TNNI2, TNNI3, TNNI3K, TNNT1, TNNT2, TNNT3, TNP1, TNPO1, TNPO2, TNPO3, TNR, TNRC18, TNRC6A, TNRC6B, TNRC6C, TNS1, TNS2, TNS3, TNS4,
TOB1, TOB2, TOE1, TOLLIP, TOM1, TOM1L1, TOM1L2, TOMM20, TOMM22, TOMM34, TOMM40, TOMM40L, TOMM5, TOMM6, TOMM7, TOMM70, TONSL, TOP1, TOP1MT, TOP2B, TOP3A, TOP3B, TOPAZ1, TOPBP1, TOPORS,
TOR1A, TOR1AIP1, TOR1AIP2, TOR1B, TOR2A, TOR3A, TOR4A, TOX, TOX2, TOX3, TOX4, TP53, TP53BP1, TP53BP2, TP53I11, TP53I13, TP53I3, TP53INP1, TP53INP2, TP53RK, TP53TG3, TP53TG3B, TP53TG3C, TP53TG5, TP63,
TP73, TPBG, TPCN1, TPCN2, TPD52, TPD52L1, TPD52L2, TPGS1, TPGS2, TPH1, TPH2, TPI1, TPK1, TPM1, TPM2, TPM3, TPM4, TPMT, TPO, TPP1, TPP2, TPPP, TPPP2, TPPP3, TPR,
TPRA1, TPRG1, TPRG1L, TPRKB, TPRN, TPRX1, TPSAB1, TPST1, TPST2, TPT1, TPTE, TPTE2, TPX2, TRA2A, TRA2B, TRABD2A, TRADD, TRAF1, TRAF2, TRAF3, TRAF3IP2, TRAF3IP3, TRAF4, TRAF5, TRAF6,
TRAF7, TRAFD1, TRAIP, TRAK1, TRAK2, TRAM1, TRAM1L1, TRAM2, TRANK1, TRAP1, TRAPPC1, TRAPPC10, TRAPPC11, TRAPPC12, TRAPPC2, TRAPPC2B, TRAPPC2L, TRAPPC3, TRAPPC4, TRAPPC5, TRAPPC6A, TRAPPC6B, TRAPPC8, TRAPPC9, TRARG1,
TRAT1, TRDMT1, TRDN, TREH, TREM1, TREM2, TREML1, TREML2, TREML4, TRERF1, TREX1, TRH, TRHDE, TRHR, TRIAP1, TRIB1, TRIB2, TRIB3, TRIM11, TRIM13, TRIM14, TRIM16, TRIM16L, TRIM17, TRIM2,
TRIM21, TRIM22, TRIM23, TRIM24, TRIM25, TRIM28, TRIM3, TRIM32, TRIM33, TRIM34, TRIM35, TRIM36, TRIM37, TRIM38, TRIM41, TRIM42, TRIM43, TRIM44, TRIM45, TRIM46, TRIM47, TRIM48, TRIM49, TRIM49C, TRIM5,
TRIM51, TRIM52, TRIM55, TRIM56, TRIM58, TRIM6, TRIM60, TRIM61, TRIM62, TRIM63, TRIM65, TRIM66, TRIM67, TRIM68, TRIM69, TRIM7, TRIM8, TRIM9, TRIML1, TRIML2, TRIO, TRIOBP, TRIP10, TRIP11, TRIP12,
TRIP13, TRIP4, TRIP6, TRIQK, TRIT1, TRMO, TRMT1, TRMT10A, TRMT10B, TRMT10C, TRMT11, TRMT112, TRMT13, TRMT1L, TRMT2A, TRMT2B, TRMT44, TRMT5, TRMT6, TRMT61A, TRMT61B, TRMT9B, TRMU, TRNAU1AP, TRNP1,
TRNT1, TRO, TROAP, TRPA1, TRPC1, TRPC3, TRPC4, TRPC4AP, TRPC5, TRPC6, TRPC7, TRPM2, TRPM3, TRPM4, TRPM6, TRPM7, TRPM8, TRPS1, TRPT1, TRPV1, TRPV2, TRPV4, TRPV5, TRPV6, TRRAP,
TRUB1, TRUB2, TSACC, TSBP1, TSC1, TSC2, TSC22D1, TSC22D2, TSC22D3, TSC22D4, TSEN15, TSEN2, TSEN34, TSEN54, TSFM, TSG101, TSGA10, TSHR, TSHZ1, TSHZ2, TSHZ3, TSKS, TSKU, TSLIG2, TSLIG3A,
TSLIG3B, TSLIG3C, TSLP, TSN, TSNARE1, TSNAX, TSPAN1, TSPAN11, TSPAN12, TSPAN13, TSPAN14, TSPAN15, TSPAN16, TSPAN17, TSPAN2, TSPAN3, TSPAN31, TSPAN32, TSPAN33, TSPAN4, TSPAN5, TSPAN6, TSPAN7, TSPAN8, TSPAN9,
TSPEAR, TSPO, TSPOAP1, TSPY1, TSPYL1, TSPYL2, TSPYL4, TSPYL5, TSPYL6, TSR1, TSR2, TSR3, TSSK1B, TSSK2, TSSK3, TSSK4, TST, TTBK1, TTBK2, TTC1, TTC14, TTC17, TTC19, TTC21A, TTC21B,
TTC23L, TTC28, TTC3, TTC38, TTC5, TTC7A, TTC8, TTC9, TTC9B, TTC9C, TTF1, TTF2, TTI1, TTI2, TTK, TTL, TTLL1, TTLL10, TTLL11, TTLL12, TTLL2, TTLL3, TTLL4, TTLL5, TTLL7,
TTLL9, TTN, TTPA, TTPAL, TTR, TTYH2, TTYH3, TUB, TUBA1A, TUBA1B, TUBA1C, TUBA3C, TUBA3D, TUBA3E, TUBA4A, TUBA8, TUBB1, TUBB2A, TUBB2B, TUBB3, TUBB4A, TUBB4B, TUBB6, TUBB8, TUBD1,
TUBE1, TUBG1, TUBG2, TUBGCP2, TUBGCP3, TUBGCP4, TUBGCP5, TUBGCP6, TUFM, TUFT1, TULP1, TULP2, TULP3, TULP4, TUSC2, TUSC3, TUT1, TUT4, TUT7, TVP23A, TVP23B, TVP23C, TWF1, TWF2, TWIST1,
TWNK, TWSG1, TXK, TXLNA, TXLNB, TXLNG, TXN, TXN2, TXNDC11, TXNDC12, TXNDC15, TXNDC16, TXNDC17, TXNDC2, TXNDC5, TXNDC8, TXNDC9, TXNIP, TXNL1, TXNL4A, TXNL4B, TXNRD1, TXNRD2, TYK2, TYMP,
TYMS, TYR, TYRO3, TYROBP, TYRP1, TYSND1, TYW1, TYW2, TYW3, TYW5, U2AF1, U2AF1L4, U2AF2, U2SURP, UACA, UAP1, UAP1L1, UBA1, UBA2, UBA3, UBA52, UBA6, UBA7, UBAC1, UBAC2,
UBAP1, UBAP2, UBAP2L, UBASH3A, UBASH3B, UBB, UBC, UBE2A, UBE2B, UBE2D1, UBE2D2, UBE2D3, UBE2D4, UBE2E1, UBE2E2, UBE2E3, UBE2F, UBE2G1, UBE2G2, UBE2H, UBE2I, UBE2J1, UBE2J2, UBE2K, UBE2L3,
UBE2L6, UBE2M, UBE2N, UBE2NL, UBE2O, UBE2Q1, UBE2Q2, UBE2R2, UBE2S, UBE2T, UBE2U, UBE2V1, UBE2V2, UBE2W, UBE2Z, UBE3A, UBE3B, UBE3C, UBE3D, UBE4A, UBE4B, UBFD1, UBIAD1, UBL3, UBL4A,
UBL4B, UBL5, UBLCP1, UBN1, UBN2, UBOX5, UBP1, UBQLN1, UBQLN2, UBQLN4, UBR1, UBR2, UBR3, UBR4, UBR5, UBR7, UBTD2, UBTF, UBXN1, UBXN11, UBXN2A, UBXN2B, UBXN4, UBXN6, UBXN7,
UCHL1, UCHL3, UCHL5, UCK1, UCK2, UCKL1, UCMA, UCN, UCN2, UCP1, UCP2, UCP3, UEVLD, UFC1, UFD1, UFL1, UFM1, UFSP1, UFSP2, UGCG, UGDH, UGGT1, UGGT2, UGP2, UGT1A1,
UGT1A10, UGT1A3, UGT1A4, UGT1A6, UGT1A8, UGT1A9, UGT2A1, UGT2A3, UGT2B10, UGT2B15, UGT2B17, UGT2B4, UGT2B7, UGT3A1, UGT8, UHMK1, UHRF2, UIMC1, ULBP1, ULBP2, ULBP3, ULK1, ULK2, ULK3, ULK4,
UMOD, UMODL1, UMPS, UNC119, UNC119B, UNC13A, UNC13B, UNC13C, UNC13D, UNC45A, UNC45B, UNC50, UNC5A, UNC5B, UNC5C, UNC5CL, UNC5D, UNC79, UNC80, UNC93A, UNC93B1, UNG, UNK, UNKL, UPB1,
UPF1, UPF2, UPF3A, UPK1A, UPK1B, UPK2, UPK3A, UPK3B, UPK3BL1, UPP1, UPP2, UPRT, UQCC1, UQCC2, UQCC3, UQCC4, UQCC5, UQCC6, UQCR10, UQCR11, UQCRB, UQCRC1, UQCRC2, UQCRFS1, UQCRH,
UQCRQ, URB1, URB2, URGCP, URI1, URM1, UROC1, UROD, UROS, USB1, USE1, USF1, USF2, USF3, USH1C, USH1G, USHBP1, USO1, USP1, USP10, USP11, USP12, USP13, USP14, USP15,
USP16, USP18, USP19, USP2, USP20, USP21, USP22, USP24, USP25, USP26, USP28, USP3, USP30, USP31, USP32, USP33, USP34, USP35, USP36, USP37, USP38, USP39, USP4, USP40, USP42,
USP43, USP44, USP45, USP46, USP47, USP48, USP49, USP5, USP51, USP53, USP54, USP6NL, USP7, USP8, USP9X, USP9Y, USPL1, UST, UTP11, UTP14A, UTP14C, UTP15, UTP18, UTP23, UTP25,
UTP3, UTP4, UTP6, UTRN, UTS2, UTS2B, UTS2R, UTY, UVRAG, UVSSA, UXS1, UXT, VAC14, VAMP1, VAMP2, VAMP3, VAMP4, VAMP5, VAMP7, VAMP8, VANGL1, VANGL2, VAPA, VAPB, VARS1,
VARS2, VASH1, VASH2, VASN, VASP, VAT1, VAT1L, VAV1, VAV2, VAV3, VAX1, VAX2, VBP1, VCAM1, VCAN, VCL, VCP, VCPIP1, VCPKMT, VDAC1, VDAC2, VDAC3, VDR, VEGFA, VEGFB,
VEGFC, VEGFD, VENTX, VEPH1, VEZT, VGF, VGLL1, VGLL2, VGLL4, VHL, VHLL, VIL1, VILL, VIM, VIP, VIPAS39, VIPR1, VIPR2, VIRMA, VIT, VKORC1, VKORC1L1, VLDLR, VMA12, VMA22,
VMAC, VMO1, VMP1, VN1R1, VNN1, VNN2, VNN3P, VOPP1, VPREB3, VPS13A, VPS13B, VPS13C, VPS13D, VPS16, VPS18, VPS25, VPS26A, VPS26B, VPS26C, VPS28, VPS29, VPS33A, VPS33B, VPS35, VPS35L,
VPS36, VPS37A, VPS37B, VPS37C, VPS39, VPS41, VPS45, VPS4A, VPS4B, VPS50, VPS51, VPS52, VPS53, VPS54, VPS72, VPS8, VPS9D1, VRK1, VRK2, VRK3, VRTN, VSIG1, VSIG10, VSIG10L, VSIG2,
VSIG4, VSIG8, VSIR, VSNL1, VSTM2A, VSTM4, VSX1, VTA1, VTCN1, VTI1A, VTI1B, VTN, VWA1, VWA2, VWA3A, VWA5A, VWA5B1, VWA8, VWC2, VWC2L, VWCE, VWF, WAC, WAPL, WARS1,
WARS2, WAS, WASF1, WASF2, WASF3, WASH6P, WASHC2A, WASHC3, WASHC4, WASHC5, WASL, WBP1, WBP11, WBP1L, WBP2, WBP2NL, WBP4, WDCP, WDFY1, WDFY2, WDFY3, WDFY4, WDHD1, WDPCP, WDR1,
WDR11, WDR12, WDR13, WDR18, WDR19, WDR24, WDR26, WDR33, WDR35, WDR36, WDR4, WDR41, WDR43, WDR44, WDR45, WDR45B, WDR46, WDR47, WDR48, WDR5, WDR55, WDR59, WDR6, WDR62, WDR7,
WDR70, WDR72, WDR73, WDR74, WDR75, WDR77, WDR81, WDR82, WDR83, WDR83OS, WDR93, WDSUB1, WDTC1, WEE1, WEE2, WFDC1, WFDC11, WFDC2, WFDC5, WFDC6, WFDC9, WFIKKN1, WFS1, WHAMM, WHRN,
WIF1, WIPF1, WIPF2, WIPI1, WIPI2, WIZ, WLS, WNK1, WNK3, WNK4, WNT1, WNT10A, WNT10B, WNT11, WNT16, WNT2, WNT3A, WNT4, WNT5A, WNT5B, WNT6, WNT7A, WNT7B, WNT8B, WRAP53,
WRAP73, WRN, WRNIP1, WSB1, WSB2, WSCD1, WSCD2, WT1, WTAP, WWC1, WWC2, WWC3, WWOX, WWP1, WWP2, WWTR1, XAB2, XAF1, XBP1, XCL1, XCL2, XDH, XG, XIAP, XIRP1,
XIRP2, XK, XKR3, XKR4, XKR6, XKR8, XKR9, XKRX, XPA, XPC, XPNPEP1, XPNPEP2, XPNPEP3, XPO1, XPO4, XPO5, XPO6, XPO7, XPOT, XPR1, XRCC1, XRCC2, XRCC3, XRCC4, XRCC5,
XRCC6, XRN1, XRN2, XRRA1, XXYLT1, XYLB, XYLT2, YAF2, YAP1, YARS1, YARS2, YBX1, YBX2, YBX3, YDJC, YEATS2, YES1, YI025_HUMAN, YIF1A, YIF1B, YIPF1, YIPF3, YIPF4, YIPF5, YIPF6,
YIPF7, YJU2B, YKT6, YME1L1, YOD1, YPEL1, YPEL2, YPEL3, YPEL4, YQ013_HUMAN, YRDC, YTHDC1, YTHDC2, YTHDF1, YTHDF2, YWHAB, YWHAE, YWHAG, YWHAH, YWHAH-AS1, YWHAQ, YWHAZ, YY1, YY1AP1, YY2,
ZACN, ZAP70, ZBBX, ZBED1, ZBED2, ZBED3, ZBED4, ZBED5, ZBED8, ZBED8L, ZBP1, ZBTB1, ZBTB10, ZBTB11, ZBTB14, ZBTB16, ZBTB17, ZBTB18, ZBTB2, ZBTB20, ZBTB21, ZBTB22, ZBTB24, ZBTB25, ZBTB26,
ZBTB3, ZBTB32, ZBTB33, ZBTB34, ZBTB35, ZBTB37, ZBTB39, ZBTB4, ZBTB40, ZBTB41, ZBTB42, ZBTB43, ZBTB44, ZBTB45, ZBTB46, ZBTB47, ZBTB48, ZBTB49, ZBTB5, ZBTB6, ZBTB7A, ZBTB7B, ZBTB8A, ZBTB8B, ZC2HC1A,
ZC2HC1C, ZC3H10, ZC3H11A, ZC3H12B, ZC3H12C, ZC3H13, ZC3H14, ZC3H15, ZC3H18, ZC3H3, ZC3H4, ZC3H6, ZC3H7A, ZC3H7B, ZC3H8, ZC3HAV1, ZC3HC1, ZC4H2, ZCCHC10, ZCCHC12, ZCCHC13, ZCCHC14, ZCCHC17, ZCCHC2, ZCCHC24,
ZCCHC3, ZCCHC4, ZCCHC7, ZCCHC8, ZCCHC9, ZCRB1, ZCWPW1, ZDBF2, ZDHHC1, ZDHHC11, ZDHHC12, ZDHHC13, ZDHHC14, ZDHHC15, ZDHHC16, ZDHHC17, ZDHHC18, ZDHHC19, ZDHHC2, ZDHHC20, ZDHHC21, ZDHHC22, ZDHHC23, ZDHHC24, ZDHHC3,
ZDHHC4, ZDHHC5, ZDHHC6, ZDHHC7, ZDHHC8, ZDHHC9, ZEB1, ZEB2, ZER1, ZFAND1, ZFAND2A, ZFAND2B, ZFAND3, ZFAND4, ZFAND5, ZFAND6, ZFAT, ZFC3H1, ZFHX2, ZFHX3, ZFHX4, ZFP1, ZFP14, ZFP2, ZFP28,
ZFP3, ZFP30, ZFP36, ZFP36L1, ZFP36L2, ZFP37, ZFP41, ZFP42, ZFP62, ZFP64, ZFP69, ZFP82, ZFP90, ZFP91, ZFPL1, ZFPM1, ZFPM2, ZFR, ZFR2, ZFTRAF1, ZFX, ZFY, ZFYVE1, ZFYVE16, ZFYVE19,
ZFYVE21, ZFYVE26, ZFYVE27, ZFYVE28, ZFYVE9, ZG16, ZG16B, ZGLP1, ZGPAT, ZGRF1, ZHX1, ZHX2, ZHX3, ZIC1, ZIC2, ZIC3, ZIC4, ZIM2, ZKSCAN1, ZKSCAN2, ZKSCAN3, ZKSCAN4, ZKSCAN5, ZKSCAN7, ZKSCAN8,
ZMAT1, ZMAT2, ZMAT4, ZMAT5, ZMIZ1, ZMIZ2, ZMPSTE24, ZMYM1, ZMYM2, ZMYM3, ZMYM4, ZMYM5, ZMYM6, ZMYND10, ZMYND11, ZMYND12, ZMYND15, ZMYND19, ZMYND8, ZNF10, ZNF100, ZNF106, ZNF107, ZNF112, ZNF114,
ZNF117, ZNF12, ZNF133, ZNF134, ZNF135, ZNF136, ZNF138, ZNF14, ZNF140, ZNF142, ZNF143, ZNF146, ZNF148, ZNF154, ZNF155, ZNF157, ZNF16, ZNF160, ZNF165, ZNF169, ZNF17, ZNF174, ZNF175, ZNF177, ZNF18,
ZNF180, ZNF181, ZNF182, ZNF184, ZNF185, ZNF189, ZNF19, ZNF195, ZNF197, ZNF2, ZNF20, ZNF200, ZNF202, ZNF205, ZNF207, ZNF211, ZNF212, ZNF213, ZNF214, ZNF215, ZNF217, ZNF219, ZNF22, ZNF22-AS1, ZNF221,
ZNF222, ZNF223, ZNF224, ZNF225, ZNF226, ZNF227, ZNF229, ZNF23, ZNF230, ZNF232, ZNF233, ZNF234, ZNF235, ZNF236, ZNF239, ZNF24, ZNF248, ZNF25, ZNF250, ZNF251, ZNF253, ZNF254, ZNF256, ZNF257, ZNF26,
ZNF260, ZNF263, ZNF264, ZNF266, ZNF267, ZNF268, ZNF273, ZNF274, ZNF275, ZNF276, ZNF28, ZNF280B, ZNF280C, ZNF280D, ZNF281, ZNF282, ZNF283, ZNF284, ZNF285, ZNF286A, ZNF287, ZNF292, ZNF296, ZNF3, ZNF30,
ZNF300, ZNF302, ZNF304, ZNF317, ZNF318, ZNF319, ZNF32, ZNF320, ZNF322, ZNF324, ZNF324B, ZNF326, ZNF329, ZNF331, ZNF333, ZNF334, ZNF335, ZNF337, ZNF33A, ZNF33B, ZNF34, ZNF343, ZNF345, ZNF346, ZNF347,
ZNF35, ZNF350, ZNF354A, ZNF354B, ZNF354C, ZNF358, ZNF362, ZNF365, ZNF366, ZNF37A, ZNF382, ZNF383, ZNF384, ZNF385A, ZNF385B, ZNF385C, ZNF385D, ZNF391, ZNF394, ZNF395, ZNF396, ZNF397, ZNF398, ZNF407, ZNF408,
ZNF41, ZNF410, ZNF414, ZNF415, ZNF416, ZNF417, ZNF418, ZNF419, ZNF420, ZNF423, ZNF425, ZNF426, ZNF428, ZNF43, ZNF430, ZNF431, ZNF432, ZNF433, ZNF436, ZNF438, ZNF439, ZNF44, ZNF440, ZNF442, ZNF443,
ZNF444, ZNF445, ZNF446, ZNF449, ZNF45, ZNF451, ZNF454, ZNF460, ZNF461, ZNF462, ZNF467, ZNF468, ZNF469, ZNF470, ZNF471, ZNF473, ZNF474, ZNF479, ZNF48, ZNF480, ZNF483, ZNF484, ZNF485, ZNF486, ZNF487,
ZNF490, ZNF491, ZNF492, ZNF493, ZNF496, ZNF497, ZNF500, ZNF501, ZNF502, ZNF503, ZNF506, ZNF507, ZNF510, ZNF511, ZNF512, ZNF512B, ZNF513, ZNF514, ZNF516, ZNF518B, ZNF521, ZNF524, ZNF525, ZNF526, ZNF527,
ZNF528, ZNF529, ZNF530, ZNF532, ZNF536, ZNF540, ZNF541, ZNF543, ZNF544, ZNF546, ZNF547, ZNF548, ZNF549, ZNF550, ZNF551, ZNF552, ZNF554, ZNF555, ZNF556, ZNF557, ZNF559, ZNF561, ZNF562, ZNF563, ZNF564,
ZNF565, ZNF566, ZNF567, ZNF568, ZNF569, ZNF57, ZNF570, ZNF571, ZNF572, ZNF573, ZNF574, ZNF575, ZNF576, ZNF577, ZNF579, ZNF580, ZNF581, ZNF582, ZNF583, ZNF584, ZNF585A, ZNF585B, ZNF586, ZNF587, ZNF589,
ZNF592, ZNF593, ZNF594, ZNF595, ZNF596, ZNF597, ZNF598, ZNF599, ZNF600, ZNF605, ZNF606, ZNF607, ZNF608, ZNF609, ZNF610, ZNF611, ZNF613, ZNF614, ZNF615, ZNF616, ZNF618, ZNF619, ZNF620, ZNF621, ZNF622,
ZNF623, ZNF624, ZNF625, ZNF626, ZNF627, ZNF628, ZNF629, ZNF630, ZNF638, ZNF639, ZNF641, ZNF644, ZNF646, ZNF649, ZNF652, ZNF653, ZNF654, ZNF655, ZNF658, ZNF660, ZNF662, ZNF664, ZNF665, ZNF667, ZNF668,
ZNF669, ZNF670, ZNF671, ZNF672, ZNF674, ZNF675, ZNF676, ZNF677, ZNF678, ZNF679, ZNF680, ZNF681, ZNF682, ZNF683, ZNF684, ZNF687, ZNF688, ZNF689, ZNF69, ZNF691, ZNF692, ZNF696, ZNF697, ZNF7, ZNF70,
ZNF700, ZNF701, ZNF703, ZNF704, ZNF705A, ZNF705B, ZNF705D, ZNF706, ZNF707, ZNF708, ZNF709, ZNF71, ZNF710, ZNF711, ZNF713, ZNF714, ZNF717, ZNF721, ZNF724, ZNF726, ZNF730, ZNF732, ZNF736, ZNF738, ZNF74,
ZNF740, ZNF746, ZNF747, ZNF750, ZNF75A, ZNF75D, ZNF76, ZNF764, ZNF765, ZNF766, ZNF768, ZNF77, ZNF770, ZNF771, ZNF772, ZNF773, ZNF774, ZNF775, ZNF776, ZNF777, ZNF780A, ZNF781, ZNF782, ZNF783, ZNF784,
ZNF785, ZNF786, ZNF787, ZNF788P, ZNF789, ZNF79, ZNF792, ZNF793, ZNF799, ZNF8, ZNF800, ZNF804A, ZNF804B, ZNF805, ZNF808, ZNF813, ZNF814, ZNF816, ZNF821, ZNF823, ZNF827, ZNF829, ZNF83, ZNF830, ZNF831,
ZNF835, ZNF836, ZNF839, ZNF84, ZNF841, ZNF843, ZNF844, ZNF845, ZNF846, ZNF85, ZNF852, ZNF860, ZNF862, ZNF875, ZNF879, ZNF880, ZNF91, ZNF92, ZNF93, ZNFX1, ZNG1A, ZNG1B, ZNG1E, ZNHIT1, ZNHIT2,
ZNHIT3, ZNHIT6, ZNRD2, ZNRF1, ZNRF2, ZNRF3, ZNRF4, ZP2, ZP3, ZP4, ZPBP, ZPBP2, ZPLD1, ZPR1, ZRANB1, ZRANB2, ZRANB3, ZRSR2, ZRSR2P1, ZSCAN1, ZSCAN12, ZSCAN16, ZSCAN18, ZSCAN2, ZSCAN20,
ZSCAN21, ZSCAN22, ZSCAN23, ZSCAN25, ZSCAN29, ZSCAN30, ZSCAN31, ZSCAN32, ZSCAN4, ZSCAN5A, ZSCAN9, ZSWIM1, ZSWIM2, ZSWIM3, ZSWIM4, ZSWIM5, ZSWIM6, ZSWIM8, ZSWIM9, ZUP1, ZW10, ZWILCH, ZWINT, ZXDA, ZXDB,
ZXDC, ZYG11B, ZYX, ZZEF1, ZZZ3

Further genes annotated to more specific terms (1):
CCR5
